Organism: Canis lupus familiaris
Source: Gene Ontology annotations
Aspect: biological process
Evidence codes: IEA electronic annotation

Genes annotated directly (3):
- GATA3 (GATA binding protein 3): involved in, IEA
- STRA6 (signaling receptor and transporter of retinol STRA6): involved in, IEA
- HMX3 (H6 family homeobox 3): involved in, IEA

Further genes annotated to more specific terms (50):
ADAM10, ATP2B2, ATP8B1, CHD7, CLRN2, EDNRA, EPHA4, EPHB2, EYA1, GABRA5, GABRB2, GABRB3, GJB2, GRXCR1, GSC, HOXA1, IFT88, JAG1, JAG2, KCNMA1, KCNQ1, LHX3, LRIG1, LRIG3, MCM2,
MSX1, MYO3B, MYO6, NECTIN3, NEUROG1, NIPBL, NOG, OSR1, OTOP1, PCDH15, PDZD7, PLS1, POU3F4, ROR1, SLC4A7, SOBP, SOX9, TBX2, TGFB2, TIFAB, TMIE, TPRN, TTC39C, USH1C, WHRN

GO term: ear development
The process whose specific outcome is the progression of the ear over time, from its formation to the mature structure. The ear is the sense organ in vertebrates that is specialized for the detection of sound, and the maintenance of balance. Includes the outer ear and middle ear, which collect and transmit sound waves; and the inner ear, which contains the organs of balance and (except in fish) hearing. Also includes the pinna, the visible part of the outer ear, present in some mammals.
Identifier: GO:0043583
Synonyms: hearing organ development
Parent terms: is a sensory organ development
Child terms with annotated genes: ear morphogenesis (30); inner ear development (45)
